# intermediate filament (GO:0005882)

Organism: Homo sapiens
Source: miEAA, GO Annotations indirect mature

microRNAs (533):
hsa-miR-548c-3p, hsa-miR-6821-3p, hsa-miR-4650-5p, hsa-miR-4779, hsa-miR-4517, hsa-miR-32-5p, hsa-miR-4286, hsa-miR-296-3p, hsa-miR-34a-5p, hsa-miR-548aq-5p, hsa-miR-6847-3p, hsa-miR-5006-3p, hsa-miR-491-5p, hsa-miR-6882-3p, hsa-miR-5010-3p, hsa-miR-373-3p, hsa-miR-1183, hsa-miR-583, hsa-miR-30b-3p, hsa-let-7a-5p, hsa-miR-4433b-3p, hsa-miR-8485, hsa-miR-548c-5p, hsa-miR-376a-3p, hsa-miR-4478,
hsa-miR-920, hsa-miR-6847-5p, hsa-miR-6889-5p, hsa-miR-579-3p, hsa-miR-6790-5p, hsa-miR-520e-3p, hsa-miR-4668-5p, hsa-miR-553, hsa-miR-509-3-5p, hsa-miR-26b-5p, hsa-miR-4418, hsa-miR-136-5p, hsa-miR-1293, hsa-miR-1287-5p, hsa-miR-20b-5p, hsa-miR-4698, hsa-miR-378a-5p, hsa-miR-4429, hsa-miR-4293, hsa-miR-22-5p, hsa-miR-615-3p, hsa-miR-590-3p, hsa-miR-6887-5p, hsa-miR-545-3p, hsa-miR-4509,
hsa-miR-4477a, hsa-miR-33b-3p, hsa-miR-4460, hsa-miR-34c-3p, hsa-miR-6782-5p, hsa-miR-375-3p, hsa-miR-3175, hsa-miR-4684-5p, hsa-miR-488-3p, hsa-miR-454-3p, hsa-miR-3122, hsa-miR-141-5p, hsa-miR-3929, hsa-miR-203a-3p, hsa-miR-6785-3p, hsa-miR-9-5p, hsa-miR-4494, hsa-miR-212-5p, hsa-miR-6779-5p, hsa-miR-485-3p, hsa-miR-1185-5p, hsa-miR-4443, hsa-miR-502-5p, hsa-miR-6504-3p, hsa-miR-520a-3p,
hsa-miR-515-3p, hsa-miR-527, hsa-miR-30a-5p, hsa-miR-4329, hsa-miR-205-5p, hsa-miR-520b-3p, hsa-miR-623, hsa-miR-1250-3p, hsa-miR-3613-3p, hsa-miR-4475, hsa-miR-1266-5p, hsa-miR-3666, hsa-miR-512-3p, hsa-miR-331-3p, hsa-miR-3609, hsa-miR-3689a-3p, hsa-miR-3678-3p, hsa-miR-4772-5p, hsa-miR-4487, hsa-miR-362-3p, hsa-miR-5047, hsa-miR-148b-3p, hsa-miR-1199-5p, hsa-let-7b-5p, hsa-miR-450a-1-3p,
hsa-miR-4303, hsa-miR-548ah-5p, hsa-miR-6777-5p, hsa-miR-4500, hsa-miR-3919, hsa-miR-3944-5p, hsa-miR-4756-3p, hsa-miR-940, hsa-miR-7155-3p, hsa-miR-3664-3p, hsa-miR-548ad-5p, hsa-miR-548ap-5p, hsa-miR-23b-3p, hsa-miR-873-5p, hsa-miR-1914-3p, hsa-miR-138-5p, hsa-miR-431-5p, hsa-miR-4709-3p, hsa-miR-519d-3p, hsa-miR-4643, hsa-miR-19b-3p, hsa-miR-3156-5p, hsa-miR-203b-5p, hsa-miR-6718-5p, hsa-miR-302c-3p,
hsa-miR-372-5p, hsa-miR-548b-5p, hsa-miR-4257, hsa-miR-7974, hsa-miR-383-5p, hsa-miR-6808-5p, hsa-miR-5696, hsa-miR-548ar-5p, hsa-miR-490-3p, hsa-miR-4438, hsa-miR-7156-3p, hsa-miR-337-5p, hsa-miR-6875-3p, hsa-miR-548d-5p, hsa-miR-3136-3p, hsa-miR-6804-3p, hsa-miR-1909-3p, hsa-let-7d-5p, hsa-miR-4524b-3p, hsa-miR-19b-2-5p, hsa-miR-6744-3p, hsa-miR-6807-5p, hsa-miR-4300, hsa-miR-302b-3p, hsa-miR-6853-3p,
hsa-miR-548ay-5p, hsa-miR-526b-3p, hsa-miR-6834-3p, hsa-miR-3689e, hsa-miR-509-5p, hsa-miR-106a-5p, hsa-miR-877-3p, hsa-miR-3192-5p, hsa-miR-7109-5p, hsa-miR-377-3p, hsa-miR-93-5p, hsa-miR-520c-3p, hsa-miR-6885-5p, hsa-miR-6752-5p, hsa-miR-4662a-5p, hsa-miR-6090, hsa-miR-320d, hsa-miR-603, hsa-miR-7850-5p, hsa-miR-4755-3p, hsa-miR-371b-5p, hsa-miR-520h, hsa-miR-6512-5p, hsa-miR-3689f, hsa-miR-3646,
hsa-miR-550b-3p, hsa-miR-3605-3p, hsa-miR-4724-5p, hsa-miR-559, hsa-miR-128-3p, hsa-miR-4761-5p, hsa-miR-3689c, hsa-miR-6831-5p, hsa-miR-7977, hsa-miR-616-5p, hsa-miR-4735-3p, hsa-miR-548p, hsa-miR-140-5p, hsa-miR-323a-5p, hsa-miR-4451, hsa-miR-1284, hsa-miR-3151-5p, hsa-miR-6771-3p, hsa-miR-6799-5p, hsa-miR-129-5p, hsa-miR-7847-3p, hsa-miR-17-5p, hsa-miR-6790-3p, hsa-miR-548i, hsa-miR-6796-5p,
hsa-miR-548y, hsa-miR-1911-3p, hsa-miR-6893-3p, hsa-miR-204-5p, hsa-miR-4328, hsa-miR-200a-5p, hsa-miR-548h-3p, hsa-miR-125a-3p, hsa-miR-4468, hsa-miR-4520-2-3p, hsa-miR-6835-3p, hsa-miR-19a-3p, hsa-miR-98-5p, hsa-let-7c-5p, hsa-miR-561-5p, hsa-miR-4264, hsa-miR-30b-5p, hsa-miR-1276, hsa-miR-887-5p, hsa-miR-3927-3p, hsa-miR-3130-3p, hsa-miR-153-5p, hsa-miR-1197, hsa-miR-3978, hsa-miR-320c,
hsa-miR-15a-5p, hsa-miR-520d-3p, hsa-miR-484, hsa-miR-6748-5p, hsa-miR-1306-5p, hsa-miR-875-3p, hsa-miR-6804-5p, hsa-miR-18a-5p, hsa-miR-548t-3p, hsa-miR-5692a, hsa-miR-4733-3p, hsa-miR-2113, hsa-miR-186-3p, hsa-miR-383-3p, hsa-miR-6080, hsa-miR-363-5p, hsa-miR-4731-3p, hsa-miR-6794-3p, hsa-miR-93-3p, hsa-miR-3173-3p, hsa-miR-19b-1-5p, hsa-miR-377-5p, hsa-miR-767-5p, hsa-miR-329-3p, hsa-miR-7706,
hsa-miR-127-5p, hsa-miR-548o-5p, hsa-miR-30c-5p, hsa-miR-653-5p, hsa-miR-6499-3p, hsa-miR-4433a-3p, hsa-miR-5591-5p, hsa-miR-6811-3p, hsa-miR-376a-2-5p, hsa-miR-372-3p, hsa-miR-125a-5p, hsa-miR-217-5p, hsa-miR-6742-5p, hsa-miR-320a-3p, hsa-miR-548aa, hsa-miR-4535, hsa-miR-3119, hsa-miR-4671-3p, hsa-miR-4458, hsa-miR-4789-5p, hsa-miR-935, hsa-miR-342-3p, hsa-miR-487b-5p, hsa-miR-214-5p, hsa-miR-518a-5p,
hsa-miR-211-5p, hsa-miR-6124, hsa-miR-7160-5p, hsa-miR-7158-3p, hsa-miR-19a-5p, hsa-miR-302d-3p, hsa-miR-2467-3p, hsa-miR-4757-5p, hsa-miR-6506-5p, hsa-miR-6761-5p, hsa-miR-7150, hsa-miR-548a-5p, hsa-miR-6832-3p, hsa-miR-448, hsa-miR-497-3p, hsa-miR-4728-5p, hsa-miR-4776-5p, hsa-miR-122-5p, hsa-miR-548j-5p, hsa-miR-3165, hsa-miR-1301-3p, hsa-miR-30c-1-3p, hsa-miR-486-3p, hsa-miR-548au-5p, hsa-miR-4680-5p,
hsa-miR-548h-5p, hsa-miR-6726-5p, hsa-miR-3689b-5p, hsa-miR-4324, hsa-miR-5000-5p, hsa-miR-769-3p, hsa-miR-145-5p, hsa-miR-544a, hsa-miR-6086, hsa-miR-320b, hsa-miR-182-5p, hsa-miR-328-5p, hsa-miR-548am-5p, hsa-miR-371a-5p, hsa-miR-4801, hsa-miR-4797-3p, hsa-miR-5681b, hsa-miR-1304-3p, hsa-miR-5189-3p, hsa-miR-18b-5p, hsa-miR-4485-3p, hsa-miR-222-3p, hsa-miR-6807-3p, hsa-miR-3921, hsa-miR-548ab,
hsa-miR-627-3p, hsa-miR-3163, hsa-miR-6883-5p, hsa-miR-483-3p, hsa-miR-16-5p, hsa-miR-6513-5p, hsa-miR-148a-5p, hsa-miR-5006-5p, hsa-miR-192-5p, hsa-miR-4786-5p, hsa-miR-6514-3p, hsa-miR-6751-3p, hsa-miR-4800-5p, hsa-miR-3148, hsa-miR-30a-3p, hsa-miR-1229-3p, hsa-miR-134-5p, hsa-miR-7110-5p, hsa-miR-4690-5p, hsa-miR-3667-3p, hsa-miR-548d-3p, hsa-miR-3689b-3p, hsa-miR-4529-3p, hsa-miR-455-3p, hsa-miR-548e-5p,
hsa-miR-548ak, hsa-miR-371a-3p, hsa-miR-3189-3p, hsa-miR-4658, hsa-miR-30c-2-3p, hsa-miR-4749-3p, hsa-miR-196a-5p, hsa-miR-340-5p, hsa-miR-885-3p, hsa-miR-34b-3p, hsa-miR-101-3p, hsa-miR-548bb-5p, hsa-miR-548ac, hsa-miR-5579-5p, hsa-miR-378a-3p, hsa-miR-125b-5p, hsa-miR-3174, hsa-miR-1271-5p, hsa-miR-574-5p, hsa-miR-6842-5p, hsa-let-7e-5p, hsa-miR-3939, hsa-miR-3679-5p, hsa-miR-4490, hsa-miR-3138,
hsa-miR-186-5p, hsa-miR-548bb-3p, hsa-miR-548ae-5p, hsa-miR-6788-5p, hsa-miR-5589-5p, hsa-miR-8063, hsa-miR-4295, hsa-miR-432-5p, hsa-miR-548z, hsa-miR-3681-3p, hsa-miR-149-5p, hsa-miR-4473, hsa-miR-6780a-3p, hsa-miR-6893-5p, hsa-miR-664b-3p, hsa-miR-130a-3p, hsa-miR-4472, hsa-miR-619-5p, hsa-miR-26a-5p, hsa-miR-5089-5p, hsa-miR-6854-5p, hsa-miR-558, hsa-miR-6516-5p, hsa-miR-150-5p, hsa-miR-1273h-5p,
hsa-miR-655-5p, hsa-miR-6878-3p, hsa-miR-936, hsa-miR-4524a-3p, hsa-miR-92a-3p, hsa-miR-3160-3p, hsa-miR-6745, hsa-miR-3934-5p, hsa-miR-6078, hsa-miR-412-3p, hsa-miR-6780a-5p, hsa-miR-4695-3p, hsa-miR-605-3p, hsa-miR-370-3p, hsa-miR-103a-3p, hsa-miR-1468-3p, hsa-miR-302a-3p, hsa-miR-96-5p, hsa-miR-4768-3p, hsa-miR-520g-3p, hsa-miR-335-3p, hsa-miR-7-5p, hsa-miR-5787, hsa-miR-340-3p, hsa-miR-744-5p,
hsa-miR-218-5p, hsa-miR-4745-3p, hsa-miR-3145-3p, hsa-miR-203b-3p, hsa-miR-4480, hsa-miR-3612, hsa-miR-6892-5p, hsa-miR-4499, hsa-miR-5194, hsa-miR-4635, hsa-miR-764, hsa-miR-30d-5p, hsa-miR-4537, hsa-miR-107, hsa-miR-7162-3p, hsa-miR-522-3p, hsa-miR-640, hsa-miR-6741-5p, hsa-miR-3619-3p, hsa-miR-4796-3p, hsa-miR-193b-3p, hsa-miR-519e-3p, hsa-miR-650, hsa-miR-6738-5p, hsa-miR-6880-5p,
hsa-miR-3973, hsa-let-7f-5p, hsa-miR-6776-3p, hsa-miR-7114-5p, hsa-miR-1226-3p, hsa-miR-506-3p, hsa-miR-7151-3p, hsa-miR-302e, hsa-miR-4311, hsa-miR-4747-3p, hsa-miR-3662, hsa-miR-133a-3p, hsa-miR-329-5p, hsa-miR-4722-5p, hsa-miR-6891-5p, hsa-miR-6722-3p, hsa-miR-1827, hsa-miR-885-5p, hsa-miR-20a-5p, hsa-miR-4668-3p, hsa-miR-4272, hsa-miR-4731-5p, hsa-miR-4755-5p, hsa-miR-155-5p, hsa-miR-7851-3p,
hsa-miR-373-5p, hsa-miR-4251, hsa-miR-6736-3p, hsa-miR-215-5p, hsa-miR-301a-3p, hsa-miR-132-3p, hsa-let-7i-5p, hsa-miR-8070, hsa-miR-6795-5p, hsa-miR-149-3p, hsa-miR-4639-3p, hsa-miR-4639-5p, hsa-miR-3135b, hsa-miR-3913-5p, hsa-miR-200b-5p, hsa-miR-593-5p, hsa-miR-6827-5p, hsa-miR-195-5p, hsa-miR-371b-3p, hsa-miR-335-5p, hsa-miR-4447, hsa-miR-124-3p, hsa-miR-4505, hsa-miR-4651, hsa-miR-224-3p,
hsa-miR-548n, hsa-miR-3689a-5p, hsa-miR-4774-5p, hsa-miR-6892-3p, hsa-miR-548ap-3p, hsa-let-7g-5p, hsa-miR-381-5p, hsa-miR-301b-3p, hsa-miR-6827-3p, hsa-miR-548w, hsa-miR-4483, hsa-miR-539-3p, hsa-miR-130b-3p, hsa-miR-4518, hsa-miR-7106-5p, hsa-miR-199a-3p, hsa-miR-17-3p, hsa-miR-106b-5p, hsa-miR-500a-3p, hsa-miR-6785-5p, hsa-miR-3659, hsa-miR-4705, hsa-miR-608, hsa-miR-4653-5p, hsa-miR-5589-3p,
hsa-miR-3158-3p, hsa-miR-548as-5p, hsa-miR-216a-3p, hsa-miR-5584-3p, hsa-miR-1538, hsa-miR-140-3p, hsa-miR-3941, hsa-miR-1-3p
